Organism: Homo sapiens
Source: Harmonizome dataset TargetScan Predicted Nonconserved microRNA Targets
Set type: microRNA
Association: target gene-microRNA associations predicted using nonconserved miRNA seed sequences
Measurement: association by computational motif search

Genes (455):
MSH3 COPS4 ZNF732 SRR CFAP70 PUS3 C2CD4A HLA-DOB ATPSCKMT SGIP1 WRN ABCD3 ADAM28 STRN3 ANXA4 KDR ANGPTL3 TRPM8 C3orf52 STBD1 ARL5A FCGR2C MRPL3 UTY TFEC
POLR3B C9orf72 KCNAB1 EXO1 UBE2U ILF3 KCNJ4 FCGR2A COL6A6 EXOC4 TLL1 HTN1 TMEM161B DHRS7B MBNL3 TRERF1 IMPG1 PLEKHF2 MINAR1 APC ZNF365 MRPL1 CCDC125 C6orf62 AIMP1
DBT GDI2 FCGR3B GTF2I EMCN ZNF879 CAMSAP2 FN1 ZNF324B ASCC3 R3HCC1 POLH THAP3 OSTM1 OSBP LCOR NUP50 SNX18 LOC389831 ETFBKMT TMEM71 ADH7 CFAP221 ZNF32 KATNAL2
SMOC2 EXOSC2 XPO7 SLC33A1 ALG10B ZFP37 CMTM6 GPR158 ZDHHC6 ZNF248 S1PR5 RIN2 ZNF302 PDK1 ST6GALNAC3 SETBP1 IP6K1 SMARCC1 RBM41 ELOVL2 ZNF23 PANK1 EML1 TPBG BTN3A1
NABP1 PAQR8 RMDN2 GABRA2 RFX6 YWHAZ SLC15A2 IL10RB ELP3 DSTN RASSF10 ZNF397 CDC14B SPINK7 TRIM33 EPHA5 TUBD1 KALRN TIMM17A TPM3 UBE2D4 RBMXL1 RBMX TDRD10 SLC11A1
BDP1 RBM7 STXBP4 GPATCH2L MORC1 ZKSCAN8P1 ZNF181 ZNF516 SLC15A4 CCDC171 RNF41 ACTC1 PPP6R1 CSGALNACT1 DPAGT1 POTEM MARCHF5 LRIG3 SUCLG2 STRIP1 BMP3 TMEM87A CNOT7 ZNF488 SRP19
TSPAN33 NOS1AP DYNC2H1 EBI3 PLAAT2 FDX1 ELF3 FBXO3 OTUD7B NTM FGF19 WNT2 NPVF WBP4 FLT1 ESYT3 RGS21 ECHDC3 CYP51A1 GALP KLHDC8A ZIC5 PTPN13 CSRP3 ZBTB10
TFAP2C GRIA1 PPP1R14C ZNF440 APOB SLC12A4 GPT2 AKR7L MID1 CD300LD-AS1 ARHGEF12 NR4A3 ZNF776 CKM RABGGTA ASAH1 MALL DDTL PDSS2 RABL2A SETD3 CBY1 RABL2B ETS2 TMEM232
EPCIP MAGEB4 PCDHB14 PTPN20 SAMD7 EPG5 LYRM4 GATM CTTNBP2 MSRB3 RIMKLB HSD17B12 TVP23B COXFA4 TPK1 UBE3D MAMDC2 ZKSCAN7 KLF5 NANOGNB VMAC MFAP3 TUBGCP3 HS3ST4 SGTB
MYT1 POLR2D PLD5 FNDC7 IER5 UBR1 B4GALNT2 F8 ELAC2 TEP1 SERAC1 ZNF655 SYNPR OSBPL6 NDUFAF7 AHCYL2 LMBRD2 CD96 SLC60A2 IGSF1 PMP22 BTRC MIER3 ATP5PB COLEC10
STARD8 ARID4A FGD6 SLAMF7 FAM149A DENND2C WDR20 IL18R1 IL18BP FERMT1 AFAP1L1 SLC31A2 ATP7B KLHL8 INSC PDPN TMEM65 UVRAG UBE2D3 B3GALNT1 PTPN21 MUC20 TTI2 ZNF407 PLEKHA5
GLE1 KIF12 TRIB1 KPNB1 DCTN6 TMF1 KIAA0825 CASC3 B3GAT2 EPM2AIP1 PYHIN1 PDCD11 SEC11A PSMD7 HLCS PLEKHG7 PLGLB1 PLGLB2 AKTIP CERS4 RDX NUTM1 STXBP3 REG4 MUC22
CD24 HDHD2 SLC39A3 SH3BP5 P4HB PER2 NT5C2 ANKRD46 CYTL1 DLGAP1 MED17 CYP4F11 ASB5 IFNGR1 KCTD17 GFPT1 NONO APOL2 RAP1GDS1 GTPBP4 ABI3BP ZBTB1 PI4KB NACC1 CHCT1
NAA15 VGLL4 ZXDA ILF2 OGDH TC2N NSUN6 RYR3 ARHGEF7 AJUBA SLBP TMBIM6 FOXE1 ABRA HIVEP2 EOGT EHHADH FREM2 TICRR ZNF564 PRPF38B PLEKHM3 NFKBIB RHCG CCDC93
ZNF540 L3MBTL4 ATRN SLC35E4 F2RL2 TADA1 ACOX1 IGFBP4 TRIM58 FCRL6 FMR1 TBCCD1 CHODL CLMP FAM124B PKHD1 TMEM50B VAMP1 APOL4 SLC8A3 KMT5A LUZP4 NMT1 BHLHE22 PGM3
WNT5A RHD METTL16 GLRA3 EFCC1 TSC22D2 CATSPERT GYS2 UBE2H PTCHD4 TMEM132E-DT TMEM223 NOTCH2NLA ZNF75A PPIE ST20-MTHFS DUSP19 PNPLA4 RBMS2 MCM9 ARMC8 PZP YPEL3 RNGTT MTHFS
AFAP1L2 GRAP2 JAG2 MTMR4 SLC6A2 BTN3A2 RNF170 TMEM144 PITPNB ZNF555 UGT2B15 SUGT1 DCP1A MBOAT7 RPS6KA2 UGT2B17 KIF5B CCDC186 UGT1A10 RPL27A GCNT2 TTC9 CT62 PNRC2 LIN9
SEMA4D CD28 LY6D UGT1A1 CHM UGT1A3 AGPAT5 TNRC6A AP4E1 WBP2NL AKIRIN1 ZNF133 GJA5 CPPED1 BBIP1 UGT1A7 UGT1A6 PRDM8 UGT1A4 CENPN LRRN4CL AICDA PDLIM5 RMDN1 FAM81B
UGT1A8 PHLDB1 UGT1A9 UGT1A5 OAS2

Gene set: hsa-miR-136
Link: http://www.targetscan.org/cgi-bin/targetscan/vert_70/targetscan.cgi?mirg=hsa-miR-136
